Organism: Homo sapiens
Source: Enrichr library Rummagene signatures
Set type: gene sets mined from supplementary tables of open-access papers
Resource: https://rummagene.com/

Labelled down (29):
- HDAC1 (histone deacetylase 1)
- WNT3A (Wnt family member 3A)
- IL2RG (interleukin 2 receptor subunit gamma)
- CST5 (cystatin D)
- TNF (tumor necrosis factor)
- HMOX1 (heme oxygenase 1)
- TCF7L2 (transcription factor 7 like 2)
- FOXC2 (forkhead box C2)
- EP300 (EP300 lysine acetyltransferase)
- TRIM24 (tripartite motif containing 24)
- VDR (vitamin D receptor)
- ZNF521 (zinc finger protein 521)
- STAT6 (signal transducer and activator of transcription 6)
- VEGFA (vascular endothelial growth factor A)
- KLF4 (KLF transcription factor 4)
- HEY1 (hes related family bHLH transcription factor with YRPW motif 1)
- LEPR (leptin receptor)
- NKX2-3 (NK2 homeobox 3)
- ESR1 (estrogen receptor 1)
- RIPK2 (receptor interacting serine/threonine kinase 2)
- MYOD1 (myogenic differentiation 1)
- IHH (Indian hedgehog signaling molecule)
- SOX2 (SRY-box transcription factor 2)
- OGA (O-GlcNAcase)
- BMP2 (bone morphogenetic protein 2)
- EIF4E (eukaryotic translation initiation factor 4E)
- LMNA (lamin A/C)
- NR3C1 (nuclear receptor subfamily 3 group C member 1)
- VCAN (versican)

Gene list: PMC5596332-mmc3.xlsx-H DE-Down-Unnamed 0
Study: PMC5596332
